Organism: Homo sapiens
Source: Enrichr library Rummagene kinases
Set type: gene sets mined from supplementary tables of open-access papers
Resource: https://rummagene.com/

Genes (17):
- BAG1 (BAG cochaperone 1)
- BCL2 (BCL2 apoptosis regulator)
- BIRC5 (baculoviral IAP repeat containing 5)
- CCNB1 (cyclin B1)
- CD68 (CD68 molecule)
- CTSL (cathepsin L)
- CTSV (cathepsin V)
- ERBB2 (erb-b2 receptor tyrosine kinase 2)
- ESR1 (estrogen receptor 1)
- GRB7 (growth factor receptor bound protein 7)
- GSTM1 (glutathione S-transferase mu 1)
- GSTM5 (glutathione S-transferase mu 5)
- MKI67 (marker of proliferation Ki-67)
- MMP11 (matrix metallopeptidase 11)
- MYBL2 (MYB proto-oncogene like 2)
- PGR (progesterone receptor)
- SCUBE2 (signal peptide, CUB domain and EGF like domain containing 2)

Set: PMC6531473-41698 2019 87 MOESM15 ESM.xlsx-Pervenio-AURKA AURKA
Study: PMC6531473
